Hyperlipoproteinemia type 5
Homo sapiens, Enrichr library Rare Diseases AutoRIF Gene Lists

Set type: genes associated with a disease
Resource: https://amp.pharm.mssm.edu/geneshot/

Genes (25):
ADIPOQ APOA1 APOB APOC2 APOE ARG1 BOLL BROX CAD CETP CRP F2 FH HBA1 HRC ICAM1 IL6 LCAT LPL PCSK9 REN RETN TERT TG TNF
